# PMC5728719-elife-28415-fig4-data1.xlsx-DEG Info HH11 Cluster1 Up txt-Name

Organism: Homo sapiens
Source: Enrichr library Rummagene signatures
Set type: gene sets mined from supplementary tables of open-access papers
Resource: https://rummagene.com/

Labelled up (162):
ADA, ADAMTS8, ADGRV1, AGMO, AGTRAP, AICDA, ANKFN1, APC2, APOH, ARHGDIG, ARL15, ATP10B, BEGAIN, BOC, CAPSL, CASZ1, CCDC124, CDH2, CDH20, CDH6, CDHR1, CELSR2, CERS1, CHODL, CKB,
CLYBL, CNIH3, CPXM2, CRB2, CRYGN, CSRNP3, CTSC, CTSZ, DCLK1, DKK3, DMBX1, DRAXIN, DRP2, EFCC1, EFNB2, EPHA4, EPHA7, EPHB1, F9, FABP7, FAH, FAM180A, FAM181A, FAM20C, FAM222A,
FGD4, FNDC5, FST, FZD10, GALNT14, GC, GDF10, GLI1, GLRA3, GNAO1, GREB1L, GRIA4, GRM3, GRM5, HMGCLL1, HOXA3, HOXB1, HOXB3, HRH1, HTR7, IRX1, ITGB2, JAM2, KCNA4, KCNK16,
KCNS1, KIF1A, KSR1, LAMP5, LARGE2, LIX1, LMO3, LRATD2, LRIG1, LRP2, LRRC72, LRRC9, LRRN4, MARK3, MCTP1, MEOX2, METRN, MLPH, MST1R, MSX1, NDP, NEGR1, NFASC, NGEF, NHS,
NKAIN1, NKD1, NPTX1, NUAK2, NXNL1, OLIG3, OTOF, P2RY2, PLA1A, PLAC8, PLCH1, PLEK2, PLXNA2, PROCA1, PRSS35, PTGER3, PTN, PTPN7, PTPRN2, RASD2, RASSF2, RCAN2, RFX4, RGCC, RGS7,
RPH3A, RSPO3, RTN4RL1, SHROOM3, SLC14A2, SLC1A3, SLC39A12, SLC5A1, SLCO2A1, SLIT2, SOX13, SPP1, SSTR1, STON2, SULT1C3, SULT1C4, SYN3, SYT14, TENM2, TENM4, TM6SF2, TMEM119, TMEM52B, TRPC6, TTR,
UBASH3A, UNC5D, VIPR2, VSIG1, VSTM2A, VWA5B2, WNT7B, ZFHX4, ZIC1, ZIC3, ZNF703, ZNRF3

Study: PMC5728719
